# calcium,diacylglycerol-dependent serine/threonine kinase activity

Organism: Candida albicans SC5314
Source: Gene Ontology annotations
Aspect: molecular function
Evidence codes: IDA direct assay

Calcium-dependent catalysis of the reaction: ATP + a protein = ADP + a phosphoprotein. This reaction is activated in the presence of diacylglycerol and calcium.

Shown not to apply (1):
- PKC1 (protein kinase C): enables, IDA PMID:8813761; IDA PMID:15302826

Identifier: GO:0004698
Synonyms: calcium-dependent PKC activity; conventional protein kinase C activity
Parent terms: is a diacylglycerol-dependent serine/threonine kinase activity; is a calcium-dependent protein serine/threonine kinase activity
